# compound 4 [PMID: 12408711]

Organism: Homo sapiens
Source: Probes & Drugs

Targets (4):
- CASP3 (caspase 3): inhibitor; biochemical pActivity 7.3
- CASP2 (caspase 2): inhibitor; biochemical pActivity 6.02
- CASP8 (caspase 8): inhibitor; biochemical pActivity 6.06
- CASP7 (caspase 7): inhibitor; biochemical pActivity 6.89
